GO term: Dbf4-dependent protein kinase complex
Species: Macaca mulatta
Database: Gene Ontology annotations
Description: A heterodimeric protein complex required for the activation of DNA replication origins; comprises a catalytic subunit and a regulatory subunit (in Saccharomyces, Cdc7p and Dbf4p, respectively); complexes identified in other species generally contain proteins related to the Saccharomyces proteins.
Identifier: GO:0031431
Synonyms: DDK
Parent terms: is a nuclear protein-containing complex; is a serine/threonine protein kinase complex
Aspect: cellular component
Evidence codes: IBA biological aspect of ancestor; IEA electronic annotation

Genes annotated directly (3):
- CDC7 (cell division cycle 7): part of, IEA
- DBF4 (DBF4 zinc finger): part of, IBA; IEA
- DBF4B (DBF4 zinc finger B): part of, IBA
